Relations of Homo sapiens OSBPL8 in MSigDB transcription factor motif sets, through Pathway Commons

OSBPL8 has its expression controlled by LEF1; LHX3; VSX1.